Set: Immune dysregulation-inflammatory bowel disease-arthritis-recurrent infections syndrome ORPHA:238569
Species: Homo sapiens
Database: Enrichr library Orphanet Augmented 2021
Set type: genes associated with a disease
Resource: http://www.orphadata.org/

Genes (103):
- ALOX5AP (arachidonate 5-lipoxygenase activating protein)
- AOAH (acyloxyacyl hydrolase)
- APOBR (apolipoprotein B receptor)
- ARHGAP25 (Rho GTPase activating protein 25)
- ARHGAP30 (Rho GTPase activating protein 30)
- ARHGAP9 (Rho GTPase activating protein 9)
- BCL2A1 (BCL2 related protein A1)
- BIN2 (bridging integrator 2)
- C1orf162 (chromosome 1 open reading frame 162)
- CCL3 (C-C motif chemokine ligand 3)
- CCL4 (C-C motif chemokine ligand 4)
- CCL4L2 (C-C motif chemokine ligand 4 like 2)
- CCL5 (C-C motif chemokine ligand 5)
- CCR1 (C-C motif chemokine receptor 1)
- CCR5 (C-C motif chemokine receptor 5)
- CD300A (CD300a molecule)
- CD48 (CD48 molecule)
- CD52 (CD52 molecule)
- CD53 (CD53 molecule)
- CD84 (CD84 molecule)
- CD86 (CD86 molecule)
- CSF2RB (colony stimulating factor 2 receptor subunit beta)
- CTSS (cathepsin S)
- CYTH4 (cytohesin 4)
- CYTIP (cytohesin 1 interacting protein)
- DOCK8 (dedicator of cytokinesis 8)
- DOK2 (docking protein 2)
- DPEP2 (dipeptidase 2)
- EVI2B (ecotropic viral integration site 2B)
- FCER1G (Fc epsilon receptor Ig)
- FCGR2B (Fc gamma receptor IIb)
- FERMT3 (FERM domain containing kindlin 3)
- FGD2 (FYVE, RhoGEF and PH domain containing 2)
- FGR (FGR proto-oncogene, Src family tyrosine kinase)
- GBP5 (guanylate binding protein 5)
- GIMAP2 (GTPase, IMAP family member 2)
- GMFG (glia maturation factor gamma)
- GPR132 (G protein-coupled receptor 132)
- GPR183 (G protein-coupled receptor 183)
- GPR65 (G protein-coupled receptor 65)
- HAVCR2 (hepatitis A virus cellular receptor 2)
- HCLS1 (hematopoietic cell-specific Lyn substrate 1)
- HCST (hematopoietic cell signal transducer)
- IGSF6 (immunoglobulin superfamily member 6)
- IKZF1 (IKAROS family zinc finger 1)
- IL10 (interleukin 10)
- IL10RA (interleukin 10 receptor subunit alpha)
- IL10RB (interleukin 10 receptor subunit beta)
- IL12RB1 (interleukin 12 receptor subunit beta 1)
- IL16 (interleukin 16)
- IL2RA (interleukin 2 receptor subunit alpha)
- IL2RG (interleukin 2 receptor subunit gamma)
- ITGAL (integrin subunit alpha L)
- ITGAX (integrin subunit alpha X)
- ITGB2 (integrin subunit beta 2)
- JAML (junction adhesion molecule like)
- LAIR1 (leukocyte associated immunoglobulin like receptor 1)
- LAPTM5 (lysosomal protein transmembrane 5)
- LAT2 (linker for activation of T cells family member 2)
- LCP2 (lymphocyte cytosolic protein 2)
- LILRB1 (leukocyte immunoglobulin like receptor B1)
- LILRB2 (leukocyte immunoglobulin like receptor B2)
- LILRB4 (leukocyte immunoglobulin like receptor B4)
- LSP1 (lymphocyte specific protein 1)
- LST1 (leukocyte specific transcript 1)
- LY86 (lymphocyte antigen 86)
- MNDA (myeloid cell nuclear differentiation antigen)
- MPEG1 (macrophage expressed 1)
- MS4A7 (membrane spanning 4-domains A7)
- MYO1F (myosin IF)
- MYO1G (myosin IG)
- NCF1 (neutrophil cytosolic factor 1)
- NCF1B (neutrophil cytosolic factor 1B (pseudogene))
- NCF1C (neutrophil cytosolic factor 1C (pseudogene))
- NCF4 (neutrophil cytosolic factor 4)
- NCKAP1L (NCK associated protein 1 like)
- OSM (oncostatin M)
- PARVG (parvin gamma)
- PIK3CG (phosphatidylinositol-4,5-bisphosphate 3-kinase catalytic subunit gamma)
- PIK3R5 (phosphoinositide-3-kinase regulatory subunit 5)
- PLEK (pleckstrin)
- PSTPIP1 (proline-serine-threonine phosphatase interacting protein 1)
- PTPN7 (protein tyrosine phosphatase non-receptor type 7)
- PTPRC (protein tyrosine phosphatase receptor type C)
- RNASE6 (ribonuclease A family member 6)
- SAMSN1 (SAM domain, SH3 domain and nuclear localization signals 1)
- SASH3 (SAM and SH3 domain containing 3)
- SELPLG (selectin P ligand)
- SIGLEC9 (sialic acid binding Ig like lectin 9)
- SLAMF1 (signaling lymphocytic activation molecule family member 1)
- SLAMF6 (SLAM family member 6)
- SLAMF7 (SLAM family member 7)
- SNX20 (sorting nexin 20)
- TAGAP (T cell activation RhoGTPase activating protein)
- TASL (TLR adaptor interacting with endolysosomal SLC15A4)
- TIPE2 (TNF alpha induced protein 8 like 2)
- TNFRSF1B (TNF receptor superfamily member 1B)
- TNFSF8 (TNF superfamily member 8)
- TRAF3IP3 (TRAF3 interacting protein 3)
- TYROBP (transmembrane immune signaling adaptor TYROBP)
- VAV1 (vav guanine nucleotide exchange factor 1)
- VNN2 (vanin 2)
- WAS (WASP actin nucleation promoting factor)
